# TG(24:0/22:5(4Z,7Z,10Z,13Z,16Z)/20:2n6)

Organism: Homo sapiens
Source: Harmonizome dataset HMDB Metabolites of Enzymes
Set type: metabolite
Association: protein-metabolite associations by manual literature curation
Measurement: association by literature curation

Genes (34):
APOA1, APOA4, APOA5, APOB, APOC3, APOE, CD36, CEL, CES1, CETP, CPT1A, CPT1B, CPT2, DGAT1, DGAT2, LIPA, LIPC, LIPE, LIPF, LIPG, LPL, MGLL, MOGAT1, MOGAT2, MOGAT3,
MTTP, P4HB, PLB1, PNLIP, PNLIPRP1, PNLIPRP2, PNPLA3, PNPLA4, SLC27A1

Link: http://www.hmdb.ca/metabolites/HMDB47544
